Organism: Homo sapiens
Source: Harmonizome dataset CCLE Cell Line Gene Mutation Profiles
Set type: cell line
Association: gene-cell line associations by mutation of gene in cell line
Measurement: gene mutation by hybrid capture sequencing

Genes (255):
AAK1, ABI1, ACVR1C, ACVR2A, ADAM28, ADAMTS20, ADGRG4, AFF1, AKAP12, AKAP9, ALPK1, ALPK2, AMER1, ANGPTL4, AR, ARAF, ARFGEF1, ARHGAP29, ARID1A, ATR, AURKC, BAG6, BAX, BCL11A, BLM,
BMPR1A, BMPR2, BRAF, BRD3, BRF2, BRIP1, BUB1, CACNB2, CAMKV, CCNA2, CCND1, CDK11B, CDK13, CDK18, CDKL4, CFI, CHD1, CHD5, CHL1, CIC, CILK1, CLTC, CLTCL1, CNTN1, CNTRL,
CRYBG1, CSF3R, CSMD3, CSPP1, CTBP2, CUBN, CXCL12, CYFIP1, CYP24A1, DAXX, DDR1, DDR2, DDX6, DIP2C, DNAH8, DST, DYRK1A, DYRK1B, DYRK4, EDN1, EIF2AK4, EIF3A, ELK1, EPHA5, EPHA6,
EPHB1, EPS15, ERCC6, ERN1, ERN2, ETV1, FANCE, FBN2, FBXW7, FFAR2, FLI1, FLNB, FLT1, FLT4, FN1, FNBP1, FOXO3, FOXP1, FRS2, FYN, GPC3, GRAMD1B, GRIA3, GUCY2C, HDAC2,
HERC2, HIF1A, HMMR, HSP90B1, HUNK, IL17RD, ILK, ITGB1, ITGB4, ITK, JAK2, JARID2, KDM5A, KDM6A, KIAA1549, KLK7, KMT2C, KRAS, KTN1, LEMD1, LETM2, LMO2, LRGUK, LRP1, LRRC2,
LRRK1, LRRK2, LTBR, MAML3, MAP2K1, MAP3K14, MAP3K19, MAP3K21, MAP3K5, MAP3K7, MAP3K9, MAP4K1, MAP4K2, MAPK10, MAPK8IP2, MARK2, MAX, MCL1, MRE11, MSH3, MTOR, MYH10, MYLK, MYO3A, NCAM1,
NCOA3, NEDD9, NEK3, NFIA, NGF, NIPBL, NLRP1, NPM1, NR1H2, NR1H3, NR4A3, NSD1, NTRK3, NUP98, OBSCN, OMD, OSR1, PAX3, PAX5, PCM1, PDZRN4, PEAK1, PGR, PI4KB, PIK3C2A,
PIK3C2B, PIK3CB, PIK3R1, PIK3R4, PKHD1, PLK2, PORCN, POU2AF1, PPARGC1A, PPM1E, PPP3CA, PRAME, PRCC, PRKCA, PRKDC, PSMA4, PTCH1, PTEN, PTPRC, PTPRD, RAPGEF2, RBL1, RET, RGL2, RIMS2,
ROBO1, ROR1, ROR2, RPL22, SACS, SCYL1, SLC14A1, SLC22A15, SMAD2, SMURF1, SOCS3, SOX2, SPEG, SSU72, STIL, STK16, STK31, TAF1, TAF1L, TCF12, TCF21, TEC, TESK2, TFG, TGFB2,
TGFBR2, TIE1, TMEM123, TNFRSF1B, TNKS2, TNRC6B, TP53, TP63, TPR, TRAF2, TRIO, TRPS1, TSC2, TSSK2, TTBK2, TTK, TTN, ULK3, ULK4, UNC13C, VEGFC, WDHD1, WLS, WNK1, WNK3,
WRN, XPO5, ZBTB16, ZMYM2, ZNF217

Gene list: OVK18
A immortal human ovary-derived fibroblast cell line cell that has the characteristics: Human cell line derived from ovarial cancer, subclone of RCB2535. TKG0323 (Deposited from Tohoku Univ.). (Cell Line Ontology, CLO_0051452)
